regulation of myotube differentiation
Homo sapiens, Harmonizome dataset GO Biological Process Annotations 2025

Any process that modulates the frequency, rate or extent of myotube differentiation. Myotube differentiation is the process in which a relatively unspecialized cell acquires specialized features of a myotube cell. Myotubes are multinucleated cells that are formed when proliferating myoblasts exit the cell cycle, differentiate and fuse. (Gene Ontology, GO_0010830)

Link: http://amigo.geneontology.org/amigo/term/GO:0010830
Set type: biological process
Association: gene-biological process associations from curated gene annotations
Measurement: association by literature curation

Genes (25):
ATP11A, BDNF, BHLHA15, BHLHE41, CCN3, CEACAM5, DMPK, FBXO22, HDAC1, HDAC3, HDAC4, HDAC5, HDAC9, LOC102724428, MAML1, MAPK14, MMP14, MYOG, NACA, NKX2-5, PIEZO1, RBM24, SMYD1, TMEM119, XBP1
